Organism: Homo sapiens
Source: Harmonizome dataset HMDB Metabolites of Enzymes
Set type: metabolite
Association: protein-metabolite associations by manual literature curation
Measurement: association by literature curation

Genes (34):
CPT1B, CEL, DGAT1, LIPE, CES1, APOC3, APOA4, MGLL, MOGAT1, PNLIPRP1, APOE, APOA1, LIPC, CPT1A, MOGAT2, LIPF, APOB, LIPG, PNPLA4, PLB1, APOA5, CETP, SLC27A1, PNPLA3, PNLIPRP2,
PNLIP, LIPA, MOGAT3, CPT2, LPL, CD36, MTTP, DGAT2, P4HB

Gene list: TG(20:3(5Z,8Z,11Z)/20:4(8Z,11Z,14Z,17Z)/18:2(9Z,12Z))
Link: http://www.hmdb.ca/metabolites/HMDB51322
